Relations of Homo sapiens FAM182A in curated interaction databases, through Pathway Commons

FAM182A interacts with CRYAA (BioGRID) [PMID 24453475].